abdominal lateral pentascolopidial chordotonal organ lch5
Drosophila melanogaster, Alliance of Genome Resources curated wild-type expression

Pentascolopidial chordotonal organ located in the lateral sensory cluster of the embryonic/larval abdominal segment. Each of the five scolopidia that constitute the lch5 organ contains a sensory unit composed of a neuron and a scolopale cell, and two accessory cells between which the sensory unit is stretched: a cap cell at the dendritic side and a ligament cell at the axonal side of the neuron (Halachmi et al., 2016). The cap and the ligament cells of all five organs are anchored to the cuticle by two cap attachment cells and one ligament attachment cell (Halachmi et al., 2016). The neuron, scolopale, cap, ligament and cap attachment cells of each scolopidium are derived from a single ato-expressing precursor through four asymmetric cell divisions (Halachmi et al., 2016).

Identifier: FBbt:00002831
Parent terms: is a larval sense organ; is a pentascolopidial chordotonal organ; part of larval lateral sensory cluster of A1-7
Child terms with annotated genes: abdominal 1 lateral pentascolopidial chordotonal organ lch5 (2); abdominal 7 lateral pentascolopidial chordotonal organ lch5 (2); lch5 cap attachment cell (8); lch5 ligament attachment cell (7); lch5 scolopidial dendritic cap cell (2); lch5 scolopidial ligament cell (1)

Genes expressed here (15):
- ato (atonal): (first instar larval stage, in situ reporter) PMID:15296720
- dila (dilatory): (embryonic stage 15, RNA in situ) PMID:21283833
- Doc1 (Dorsocross1): (embryonic stage 16, immunohistochemistry) PMID:12783790; (embryonic stage 15, immunohistochemistry) PMID:12783790
- Doc2 (Dorsocross2): (embryonic stage 16, immunohistochemistry) PMID:12783790; (embryonic stage 15, immunohistochemistry) PMID:12783790
- Doc3 (Dorsocross3): (embryonic stage 16, immunohistochemistry) PMID:12783790; (embryonic stage 15, immunohistochemistry) PMID:12783790
- Eaat2 (Excitatory amino acid transporter 2): (third instar larval stage, in situ reporter) PMID:21484805
- fend (forked end): (embryonic stage 17, RNA in situ) PMID:11984842; (embryonic stage 16, RNA in situ) PMID:11984842
- Kap3 (Kinesin associated protein 3): (embryonic stage 17, RNA in situ) PMID:12381871
- Klp64D (Kinesin-like protein at 64D): (embryonic stage 17, RNA in situ) PMID:12381871
- nub (nubbin): (embryonic stage 16, immunohistochemistry) PMID:11429282
- rho (rhomboid): (embryonic stage, in situ reporter) PMID:18694568; (late extended germ band stage, in situ reporter) PMID:11171397; 8 more
- robo1 (roundabout 1): (embryonic stage 14, immunohistochemistry) PMID:14651924
- salm (spalt major): (embryonic stage 16, immunohistochemistry) PMID:11171397; (embryonic stage, in situ reporter) PMID:11171397
- tau (tau): (embryonic stage 16, immunohistochemistry) PMID:11578871; (embryonic stage 17, RNA in situ) PMID:11578871; 3 more
- tx (taxi): (second instar larval stage, in situ reporter) PMID:26794680; (embryonic stage 17, in situ reporter) PMID:26794680

Further genes annotated to more specific terms (9):
- pros (prospero)
- pinta (prolonged depolarization afterpotential (PDA) is not apparent)
- ninaG (ninaG)
- sr (stripe)
- cora (coracle)
- betaTub60D (beta-Tubulin at 60D)
- CAP (CAP)
- Ilk (Integrin linked kinase)
- betaTub56D (beta-Tubulin at 56D)
